SH2
Caenorhabditis elegans, WormEnrichr library Pfam Domains 2019

Set type: genes whose proteins contain a domain or belong to a family

Genes (14):
src-2 csk-1 sta-1 vav-1 abl-1 frk-1 src-1 plc-3 sem-5 shc-1 spe-8 soem-1 ptp-2 ced-2
